ribonuclease H2 complex
Saccharomyces cerevisiae S288C, Gene Ontology annotations

A protein complex that possesses ribonuclease H activity, in which the catalytic subunit is a member of the RNase H2 (or HII) class. For example, in Saccharomyces the complex contains Rnh201p, Rnh202p and Rnh203p.

Identifier: GO:0032299
Synonyms: RNase H2 complex
Parent terms: is a intracellular protein-containing complex; is a catalytic complex
Aspect: cellular component
Evidence codes: IBA biological aspect of ancestor; IDA direct assay; IEA electronic annotation; IPI physical interaction

Genes annotated directly (3):
- RNH201 (ribonuclease H2 catalytic subunit RNH201): part of, IDA PMID:14734815; IPI PMID:22004424; IBA
- RNH202 (Rnh202p): part of, IDA PMID:14734815; IPI PMID:22004424; IEA
- RNH203 (Rnh203p): part of, IDA PMID:14734815; IPI PMID:22004424
